Organism: Homo sapiens
Source: DisGeNET, all sources
Class: Disease or Syndrome

Score 0.1 to 0.3 (1):
POSTN

Score below 0.1, mostly text-mined (5):
- ACLY (ATP citrate lyase)
- SDC1 (syndecan 1)
- TAC1 (tachykinin precursor 1)
- SIK1 (salt inducible kinase 1)
- SIK1B

Disease: Cumulative Trauma Disorders
UMLS: C0035127
